# acetyl-CoA transport

Organism: Candida albicans SC5314
Source: Gene Ontology annotations
Aspect: biological process
Evidence codes: ISS sequence or structural similarity

The directed movement of acetyl-CoA into, out of or within a cell, or between cells, by means of some agent such as a transporter or pore. Acetyl-CoA is a derivative of coenzyme A in which the sulfhydryl group is acetylated; it is a metabolite derived from several pathways (e.g. glycolysis, fatty acid oxidation, amino-acid catabolism) and is further metabolized by the tricarboxylic acid cycle. It is a key intermediate in lipid and terpenoid biosynthesis.

Genes annotated directly (1):
- CAALFM_C404980WA (uncharacterized protein): acts upstream of or within, ISS PMID:19055746

Identifier: GO:0015876
Parent terms: is a fatty-acyl-CoA transport
Child terms with annotated genes: acetyl-CoA transmembrane transport (1)
